GO term: vestibulocochlear nerve development
Species: Macaca mulatta
Database: Gene Ontology annotations
Description: The process whose specific outcome is the progression of the vestibulocochlear nerve over time, from its formation to the mature structure. This sensory nerve innervates the membranous labyrinth of the inner ear. The vestibular branch innervates the vestibular apparatus that senses head position changes relative to gravity. The auditory branch innervates the cochlear duct, which is connected to the three bony ossicles which transduce sound waves into fluid movement in the cochlea.
Identifier: GO:0021562
Synonyms: acoustic nerve development; CN VIII development; cranial nerve 8 development; cranial nerve VIII development
Parent terms: is a cranial nerve development
Child terms with annotated genes: vestibulocochlear nerve maturation (1); vestibulocochlear nerve morphogenesis (4)
Aspect: biological process
Evidence codes: IEA electronic annotation

Genes annotated directly (1):
- NPR2 (natriuretic peptide receptor 2): involved in, IEA

Further genes annotated to more specific terms (4):
ATP8B1, NEUROG1, NRP2, TIFAB
